Organism: Homo sapiens
Source: ChEA3 tissue library, prostate
Content: genes co-expressed with the factor in samples of this tissue

Co-expressed genes (300):
HELZ, RALGAPA1, ZNF407, RNF169, BRWD1, MYO9A, VPS13C, HERC1, CEP350, ATM, RC3H1, ASH1L, ZBED6, BIRC6, KMT2A, ERCC6L2, BLTP1, CRYBG3, ATG2B, TRPM7, ZNF451, MED13L, TRIP11, SPG11, BPTF,
AFG2A, FRYL, LRP6, KMT2C, SETX, DYNC2H1, MLH3, CPLANE1, SMG1, DYRK1A, ESCO1, NF1, TET2, USP34, ALMS1, USF3, ATF7IP, SMG1P1, UBN2, TP53BP1, PUS7L, DENND4A, TAOK1, ARID2, PHF3,
RIF1, NHLRC2, N4BP2, SMAD2, ZNF141, SMG1P3, PCF11, BRAF, INO80D, RP11-274B21.1, TNRC6B, RICTOR, CHD9, ZNF507, ZBTB37, XRN1, GPATCH2L, CDK12, PPP1R9A, ZNF106, ATAD2B, RAPGEF6, FBXL20, ARHGEF12, DNAH14,
CHD2, MAPKAPK5, ZNF236, SETD2, NAA25, GOLGB1, SCAF11, WDFY3, MON2, CENPC, SYNE2, ZNF782, GPALPP1, MRTFB, ADGRV1, PCM1, ZNF808, SFT2D2, MDN1, RANBP2, PHC3, UBR1, EXOSC6, INTS6, MDM4,
DOP1A, AGO3, LATS1, MLLT10, MACF1, ARIH1, ZNF493, ZNF354B, SBF2, PLEKHA5, FER, ZNF264, SHPRH, RANBP17, CHD6, KANSL1, TLK2, CCSER1, ZNF460, DENND4C, SCAF8, RAB3IP, ZNF280D, ZNF462, CCDC186,
ZNF37BP, N4BP2L2, USP47, CEP290, RBM28, KAT6A, TET1, DOCK1, LNPEP, RPAP2, CLASP2, FGD4, SLF2, ZNF557, TOR1AIP2, CEP192, VPS13D, MPDZ, ZNF431, ACVR2B, ZNF609, PIK3C2A, NOPCHAP1, ZNF708, MTR,
SMG1P5, AKAP11, LCOR, TOGARAM1, ARHGAP12, PATJ, NEDD4, MBD5, ZNF37A, MEGF11, ZNF483, FRK, ANKRD36, RLIM, SPICE1, UTY, RUFY2, NT5DC3, MTRNR2L1, REV3L, AC092881.1, ARID5B, ZNF417, ZNF562, ZNF587B,
RESF1, ZNF891, TCP11L2, USP6NL, ATP6V0A2, AKAP13, MIPOL1, ZNF292, ZNF638, NR2C2, ZNF549, AFF1, SENP6, NFAT5, EXPH5, USP37, DICER1, RP11-632K20.7, ERC1, PPIP5K2, TEX9, RBM26, ZNF268, NIPBL, TVP23C,
LIG3, PCNX1, NBEA, ZNF621, ZBTB25, CHD1, KPNA5, CDKL5, RALGAPB, UTRN, TCF20, GOLGA4, TIGD1, SCAPER, ZNF780B, UGGT2, CRLF3, HELB, SCAI, ATXN7, NBPF9, YLPM1, CLMN, ZNF33B, KDM5A,
APC, KIAA0825, SENP5, VTI1A, MED13, EFCAB13, FMN1, KIAA1328, CCDC144BP, FAM241A, ANKRD17, BRWD3, MPV17L, ALG11, CNOT2, NUFIP2, TBCK, REL, ZBTB44, RP11-437B10.1, RSKR, DMTF1, CEP83, ZNF124, MRE11,
NPIPB4, NOTCH2NLA, ZNF652, HERC2P9, ZSCAN30, EIF2AK2, PIKFYVE, CCDC66, ZNF850, ZNF519, RABGAP1L, AKAP9, MORC4, ZNF577, ZNF594, ATXN3, ZNF426, ZFP14, GDAP2, SNX13, AHNAK, ZNF841, KATNAL2, ZNF586, ATXN2,
HOOK3, RGPD5, ZNF81, NCOR1, CFLAR, GOLGA2P5, ZNF506, ARL17B, ZC3H14, SLX4IP, CATSPER2, DDHD1, FARP1, WDPCP, FSIP2, B4GALNT2, NCOA2, KRABD5, CCDC125, ATXN7L1, ATP9B, SP1, ZNF160, DPY19L3, CCDC144CP

Transcription factor: MGA (MAX dimerization protein MGA)
